Gene list: mapk3
Species: Homo sapiens
Database: Harmonizome dataset GeneRIF Biological Term Annotations
Description: mitogen-activated protein kinase 3. The protein encoded by this gene is a member of the MAP kinase family. MAP kinases, also known as extracellular signal-regulated kinases (ERKs), act in a signaling cascade that regulates various cellular processes such as proliferation, differentiation, and cell cycle progression in response to a variety of extracellular signals. This kinase is activated by upstream kinases, resulting in its translocation to the nucleus where it phosphorylates nuclear targets. Alternatively spliced transcript variants encoding different protein isoforms have been described. [provided by RefSeq, Jul 2008] (NCBI Entrez Gene Database, 5595)
Set type: biological term
Association: gene-biological term associations from literature-supported statements describing functions of genes
Measurement: association by literature curation

Genes (2):
MAPK3, ESR1
